DEFB129 (Homo sapiens): relations recorded in curated interaction databases

DEFB129 interacts with NSG1 (BioGRID) [PMID 33961781]; TMED8 (IntAct/BioGRID) [PMID 32296183].